Organism: Gallus gallus
Source: Gene Ontology annotations
Aspect: molecular function
Evidence codes: IBA biological aspect of ancestor; IEA electronic annotation

Genes annotated directly (1):
- AHCY: enables, IEA; IBA

Shown not to apply (2):
- AHCYL1: enables, IBA
- AHCYL2: enables, IBA

GO term: adenosylhomocysteinase activity
Catalysis of the reaction: S-adenosyl-L-homocysteine + H2O = adenosine + L-homocysteine.
Identifier: GO:0004013
Parent terms: is a hydrolase activity, acting on carbon-sulfur bonds
